Transcription factor: SAFB2 (scaffold attachment factor B2)
Species: Homo sapiens
Database: ChEA3 tissue library, skin
Content: genes co-expressed with the factor in samples of this tissue

Co-expressed genes (300):
SAFB, ANKRD11, SUPT5H, ACIN1, ZC3H18, FUS, SRRT, SRCAP, SUPT6H, SYMPK, DOT1L, SMARCC2, SMARCA4, HNRNPM, TAF15, HNRNPA2B1, POM121C, CTC-281F24.5, DNMT1, EWSR1, KMT2B, MYO9B, GRIPAP1, RAI1, UBTF,
SRRM2, ANP32B, PPAN-P2RY11, SIN3B, DHX38, NUCLEOLIN, SNRNP200, HNRNPUL2, CEP164, CHERP, CLASRP, NCOR2, PRKCSH, SF1, CSNK1D, TNRC18, TRIM44, SART1, SETD1A, KLC1, SF3B2, PPP6R1, CCAR2, POLR2A, HCFC1,
ZNF316, CDK5RAP2, RAVER1, EHMT1, SUGP2, PTBP1, SFSWAP, NOP14, BAZ2A, MECP2, CHAMP1, ANKRD52, POM121, ATXN2L, PCNX3, MPRIP, PPP1R9B, MAPK8IP3, CEP131, RAB11FIP3, CHD3, DDX46, KHSRP, EIF4G1, CICP16,
CRTC1, PRPF8, CROCC, MAP2K7, ILF3, AATF, POLE, RP11-22B23.1, KMT2D, RRP12, NUDC, HNRNPUL2-BSCL2, UBAP2L, AC087499.5, CDK11B, U2AF2, SNRNP70, SNAPC4, DHX37, KLHDC4, TNPO2, TOP3A, ABCF1, SH2B1, NSD2,
CEP250, NPLOC4, DGKD, RNPS1, MYBBP1A, CNOT3, MCM3AP, SF3A1, CDK11A, ZNF609, AC104532.2, AP3D1, PRPF19, RTEL1, UPF1, CDC37, PABPC1, MTCL2, SEC14L1, MAST2, PAK4, ARHGEF1, RP11-25D10.2, SEC16A, PDAP1,
CTB-50L17.10, MLLT1, HSP90AA1, GLYR1, DGCR8, TRIM56, RP11-598D12.4, CPSF1, WDR90, BAHCC1, PABPC4, BICRA, EP400, PITPNM2, ATP13A1, CICP3, PRRC2B, MAT2A, SCAF1, CPSF7, INCENP, NOM1, UBE2O, UBN1, MGRN1,
HMGN2P3, HGS, RANBP3, NUP214, STAG3L5P, DMPK, PPP1R12C, OR8A1, CCDC57, SF3B4, RBM14, PRRC2A, DDX12P, NEURL4, AC138969.4, C20orf204, INTS1, SCAF4, NCAPD3, GTF2F1, PLEKHG2, INPPL1, CC2D1A, PAF1, CSK,
GAK, CHD4, FMC1-LUC7L2, ASXL1, PI4KA, TCOF1, BCL7B, KRI1, LONP1, CLCN6, ANAPC2, HNRNPU, UBA1, COTL1, CROCCP2, HNRNPAB, ZNF512B, PHRF1, MICAL3, PLCG1, LRWD1, RP11-424C20.2, CDC42BPB, MED15, EPS15L1,
RPTOR, MKI67, CIZ1, GATAD2A, NBPF6, POLR1A, CCNL2, MADD, BRD4, RBM10, LENG8, CIC, CYTH2, NCKAP5L, ATXN7L3, NUP188, PKN3, MNT, MTA1, CAPN15, RP3-406C18.2, TNRC6A, PTCHD3P2, MAP1S, DNM2,
RABL6, ZNF865, NEUROD6, PELP1, RNF220, TYK2, RP11-613H2.1, ATN1, ARHGDIA, GBF1, SYNGAP1, ARID1A, TOP1, CICP18, LINC02693, NOC2L, SLX4, DDX42, NDOR1, FAM193A, ZSWIM9, BRD9, CT45A5, LTBP3, NUMA1,
HERC2P2, CCDC9, FOXP4, ARHGEF2, GIGYF1, ZNF384, PPM1G, MAGEA2, TAOK2, TRRAP, ENO1P2, NACC1, CORO7-PAM16, KLC2, MAVS, PI4KAP2, PPRC1, BRSK1, QRFP, LOC102724594, MAGEA4, DVL3, USP36, SURF6, ZBTB12,
QSOX2, ATP2A2, DDX54, EHBP1L1, CICP22, COL27A1, PDPK2P, MAP4K4, UBR4, DCTN1, RNF40, UROC1, TBC1D10B, STRN4, DHX34, ZMYND8, RP11-57A19.4, CLK2, AKAP8L, PLXNA3, TYMS, SLC25A22, RTEL1P1, SF3A2, GSE1
